Disease: Multisystem Langerhans cell histiocytosis
Species: Homo sapiens
Database: Orphanet rare diseases and associated genes
Identifier: ORPHA:687741
Parent terms: is a Langerhans cell histiocytosis

Associated genes (1):
- BRAF (B-Raf proto-oncogene, serine/threonine kinase): disease-causing somatic mutation(s), PMID:22996177
